Organism: Mus musculus
Source: SMPDB, Enrichment Map gene sets
Note: members projected from human orthologs

Genes (21):
Pgm1, Slc25a11, Pank1, G6pc1, Slc37a4, Bpgm, Hk2, Ldha, Galm, Tpi1, Pcx, Slc2a2, Mdh2, Pgam2, Pgam1, Pck1, Aldoa, Fbp1, Mpc1, Gpi1, Eno1b

Pathway: Glycogen Storage Disease Type 1A (GSD1A) or Von Gierke Disease
Identifier: SMP0000374
